Organism: Homo sapiens
Source: ChEA3 tissue library, ovary
Content: genes co-expressed with the factor in samples of this tissue

Co-expressed genes (300):
RPSAP63, PHB1P3, HNRNPABP1, NME4, RPL7AP30, PPIAP9, HAND2, RP11-435F13.2, PPIAP29, CTD-2576F9.1, RP4-641G12.4, HAPLN1, SLC10A4, TERF1P2, RP11-630I5.1, RPS2P55, RPSAP19, FTSJ3, RP11-134F2.7, CTD-2073O6.1, AP000354.2, MAB21L1, SHISAL2B, RPS26P4, CTD-2086L14.1,
CTA-351J1.1, RPS2P24, RP11-669B18.1, HNRNPA1P8, RPS2P48, EEF1A2, RP11-302I18.1, BRINP3, PRMT5, RP11-745A24.2, ZAR1, RPSAP53, UBE2SP2, PEBP1P1, NAP1L1P3, PHB1, RPS26P15, AC007365.4, NHP2P2, ANP32A, RPSAP17, XRCC3, RP5-1106E3.1, GINS2, RP11-64K12.1,
RPSAP39, RPL7AP58, CLPSL2, RP11-324J13.1, FAM220CP, HNRNPA1P67, SMIM45, OR5AK4P, SFTA3, HNRNPA1P62, RPS7P14, HOXC6, RPSAP43, RP11-983G14.3, CYCSP39, RPL4P2, PLK1, HNRNPA1P44, AC006026.9, AC007969.5, RPS8P10, BCAT2, NAA10, TRBV20OR9-2, CBX8,
RP11-646D13.1, RPSAP66, PPIAP14, RPSAP15, HSPA9P1, RPSAP29, CTD-2315A10.1, RP1-273G13.1, C2CD4C, EIF4A1P4, EIF4A1P5, MRPL10, GRB2, RPL9P31, ARHGAP19, RPS15P5, TRAP1, RPSAP8, PELP1, RAB15, RPL4P1, NACA3P, FOXA1, KRT18P47, RP11-107F6.4,
RPL24P2, AC006538.4, NME1, H2AZ1, SH3BP1, SNRNP25, RPL23AP37, RP11-133K1.1, RPSAP14, TMA16P1, FAM131C, KRT18P16, RPSAP5, RP11-345J13.1, SMARCD2, CTC-550B14.1, NME1-NME2, RP11-317N8.4, RP4-706A16.3, RCC1, RPS2, SNF8, RP11-364L4.1, LRRC59, RPS24P8,
HNRNPM, RPS2P7, TRIM37, KB-1683C8.1, RP11-390K5.1, AC073900.4, AC104534.3, RPSA2, FREM2, HMGN1P35, RP11-10G12.1, JSRP1, PPM1G, AC019050.1, SSRP1, HNRNPCP2, SMG8, CCDC137, AC213203.1, RPL19P20, PTPA, TUBG1, PHF19, NME2, C19orf81,
MANEAL, CNIH2, HMBS, SRM, WDR5, HBQ1, LMNB1, CS, HNRNPA1P71, RP11-330L19.1, KRT18P28, RPSAP47, GATA3, PSMD6, RPL7AP66, RP11-343C2.11, RP11-575C1.1, PRR35, RPS15AP1, HMGB3P18, SPATA2L, RPL7AP4, TIMM9, RP11-1O7.1, KHSRP,
ANKRD34A, EEF2, AC004129.9, NOC2L, RUVBL2, PHB1P20, RP11-122G18.7, PPIAP23, RPSAP12, RP11-509M23.1, HNRNPA1P4, B4GALNT1, TMEM52, PHB1P11, RPL6P29, RPSAP10, RPL7AP25, RP11-12M9.3, HEATR6, C19orf73, APPBP2, CHMP1A, SUPT16H, RP11-81A22.5, RPL23AP96,
UNG, RPL23AP97, LIN7A, BTF3P8, SAE1, GFER, AKT1S1, CHCHD6, SRP68, RPSAP76, TOMM40, PRMT1, EIF5A, PRDX1P1, RPS10P5, MED22, RPL17P43, RPSAP46, MAFA, ALOXE3, RP1-127B20.4, CDT1, RPS9, TMUB1, HSPB1P1,
MTHFD1, ATP5F1AP2, RPSAP54, AC009245.3, RPL7AP11, CEP85, SSTR5, RP11-63P12.2, G6PC3, VPS4A, DBNDD1, PA2G4, SAPCD2, TSLIG3B, TUFM, NHERF1, GJC3, RTN4RL1, NES, RPS15AP40, AC020983.5, RPP25, HSPB1P2, RPS15AP12, RPL10AP3,
KRT18P19, EEF1A1P1, EMC8, CTPS1, AC091654.7, AP1B1, RP11-609L3.1, SRSF9, AC073072.7, MRPL12, RP11-342F17.2, GATA2, BORCS6, HOXC4, TIMM17BP1, ARHGAP36, SLC52A2, RPL36AP39, C9orf40, NKX2-1, RPL5P9, CRH, ATP5F1B, MRPL41, KRT18P39,
IPO4, RP4-612B15.2, MRPL4, RP11-555K12.1, AC104843.3, VGF, AC005017.2, RP11-438P9.2, CTD-2550O8.7, SIGMAR1, CERS1, SNRPFP1, RPS4XP20, E2F1, BCL2L12, RPSAP49, ANXA9, RAD51C, RPL7AP6, NACA2, HNRNPAB, MTND4P24, CATSPERZ, GNGT2, UTP18

Transcription factor: EOMES (eomesodermin)
